Organism: Homo sapiens
Source: Probes & Drugs

Targets (4):
- MAPK12 (mitogen-activated protein kinase 12): biochemical pActivity 9.13
- MAPK13 (mitogen-activated protein kinase 13): biochemical pActivity 9.13
- MAPK14 (mitogen-activated protein kinase 14): biochemical pActivity 9.13
- MAPK11 (mitogen-activated protein kinase 11): biochemical pActivity 9.13

Compound: Dihydro-quinolinone
